GO term: pexophagy
Species: Gallus gallus
Database: Gene Ontology annotations
Description: The selective autophagy process in which a peroxisome is degraded by macroautophagy.
Identifier: GO:0000425
Synonyms: macropexophagy
Parent terms: is a macroautophagy; is a autophagy of peroxisome
Aspect: biological process
Evidence codes: IBA biological aspect of ancestor; IEA electronic annotation; ISS sequence or structural similarity

Genes annotated directly (1):
- PEX5 (peroxisomal biogenesis factor 5): involved in, ISS

Genes annotated directly: involved in, IBA (5):
- ATG2A (autophagy related 2A)
- PIK3R4 (phosphoinositide-3-kinase regulatory subunit 4)
- RB1CC1 (RB1 inducible coiled-coil 1)
- WDR45B (WD repeat domain 45B)
- WIPI2 (WD repeat domain, phosphoinositide interacting 2)

Genes annotated directly: involved in, IEA (4):
SQSTM1, DFNB59, ATM, ACBD5
